Transcription factor: LCOR (ligand dependent nuclear receptor corepressor)
Species: Homo sapiens
Database: ChEA3 tissue library, lymphatic
Content: genes co-expressed with the factor in samples of this tissue

Co-expressed genes (300):
LRIG2, GPATCH2L, TULP4, GAN, ZNF417, ZC3H6, ZKSCAN2, SLC35A3, EIF2AK3, CREB1, STXBP4, INO80D, WHAMMP3, LINC01347, ZNF525, GANC, TTBK2, HMBOX1, TET3, ZNF383, PARG, ALG10, NOL10, DLEU1, TAF1,
PDP2, RBM12B, ZNF813, ZRANB1, RP1-283E3.4, RP11-252A24.2, GTF2IP12, ZNF519, CROCCP3, KIF27, PDPK1, ZNF286B, HLA-L, LMLN, BRI3BP, DET1, RP11-1023L17.1, KIAA2012, LRRC8B, CTD-2311M21.2, SLC71A3P, RP11-646I6.3, IPO5P1, ZNF765, NKAPP1,
PLEKHM3, TMF1, DUSP19, RPL18P10, PDXDC2P, ZNF891, POLR1HASP, ZNF605, CSNK1G1, TANGO6, KCNJ13, TPTE2P5, LRRC37B, MLYCD, ZNF710, KPNA6, NBEA, ZNF154, IGFL4, MRPS6P2, USP3, TAC4, CCDC200, DCP1A, SUGT1P2,
PDPR, FDPSP7, TPTEP1, IFT38, MKRN3, LINC00680, ZNF254, RP11-10O17.1, FAM168A, ZNF778, ZNF969P, MTAP, TIRAP, SLC25A51, FBXW8, PARGP1, ACOT11, UNC119B, GTF2IP7, MRPS31P5, LCORL, ARHGEF38, ANKRD20A11P, TAB3, LONP2,
ZNF701, RIC1, CTD-2116N17.1, ZNF28, TRIM17, CCDC32, DMAC2L, ZNF345, ZC3H10, KLHL8, ZC3H12B, RP11-345P4.6, R3HDM2, PUS7L, CASP8AP2, RP11-226E21.4, MCPH1, ANKRD20A5P, DUOX1, FBXO24, COG8, ZNF550, ANKRD36C, RP11-15H20.8, RP11-274B21.13,
ZNF717, AGO2, SCN9A, DNAJB13, ERCC4, RP11-1277A3.2, RP11-504P24.3, GNRHR, AC093642.5, NBPF1, EMG1, SPDYE1, ARK2N, ZNF518A, BRD3OS, YLPM1, CECR7, RGP1, RPL23AP1, MTATP6P29, H1-12P, Z97634.3, STXBP5, TAOK1, RP11-124L9.2,
FOXN3, CCDC150P1, BMS1P4, ZNF773, ALG14, LIMD1, STK4, ZNF442, CHRNB2, NUDT3, RP11-100G15.12, OAZ3, SUZ12P1, FER1L5, METTL15, RP11-458D21.5, SLC68A1, JRK, MYOM3, CFAP92, SCN3A, MRPS31P4, RBBP4P2, ZFP90, RCAN3,
UBE2Q2P2, RP11-295P9.13, SBF2, VDAC1P8, CD99P1, AKAP13, LASP1NB, LRRC37BP1, ABO, PTEN, FUT4, CHFR, ALG1L2, EXO5, TPTE2P2, RP4-533D7.3, DNAL1, RP11-128B16.5, RP11-113D6.10, WRN, AC007875.2, EAF1, CCDC180, RP11-177B4.1, TIMM23B,
PDPK2P, PFN1P8, PPFIA1, RP11-58E21.1, AC130709.1, ANKEF1, INSL6, RP11-43F13.1, CH17-472G23.2, LINC00674, BMS1P2, CERS6, ZNF718, STPG4, TRGV1, HAPSTR1, DEFB109B, HCG22, TBC1D14, SUGT1, SLC16A10, ANKRD18CP, ARHGAP11B, RP11-402G3.5, GPR79P,
RNASE11, RP11-6B6.3, ZNF267, GS1-124K5.8, CCDC148, MRPL35P3, LRRC37A17P, RP4-614O4.11, AC092835.2, CHST12, EIF4ENIF1, TUBA3E, PLA2G15, PFN1P4, ROCK1, KANSL1L, SMIM10L2A, RP11-72I2.1, RP11-206L10.8, RP11-27I1.4, AC008132.13, KDM4A, SLC9A7, TMEM260, PIGL,
NBPF5P, WASHC2EP, AC009120.3, ZNF675, ZMYM4, RP3-465N24.5, CTD-2547E10.6, SCAMP1, STRIP1, RP11-574E24.3, HSFY2, TPTE, HEATR4, ZFY, RNY4P13, RFX4, RP11-402G3.3, UBE2Q2P1, RPL23AP34, AC005779.2, MCM9, CTD-2666L21.1, RP11-505K9.4, RP11-33B1.1, RP11-382B18.5,
RP11-894J14.5, CTD-2313N18.7, CDIPTOSP, RP11-303G3.6, H2BC1, RP11-73B2.6, AC004381.8, RP1-172N19.1, SYNJ2BP, GUSBP1, RP11-885B4.2, KRAS, THUMPD3, ADAM7, XX-CR54.1, RP5-937E21.8, RP11-123K3.4, RP11-686G8.1, OBI1, BMS1P7, CST13P, ZBTB45P1, RP11-574K11.31, ENPP7P1, SUGT1P3
